Organism: Homo sapiens
Source: Enrichr library Enrichr Users Contributed Lists 2020
Set type: gene lists contributed by users
Resource: https://maayanlab.cloud/Enrichr

Genes (1474):
BHLHE40, TEX19, CXXC5, MED9, ZBP1, PPM1L, SLC6A7, FLOT1, SCML4, TSHB, FAM181B, DAPK1, MYL10, TMCC2, PACS2, IGLL1, NCF2, STIP1, SLC7A13, ZDHHC11B, GGTLC1, FOXD4L1, CCDC97, CYP2W1, NMNAT2,
ROR1, SEMA6B, SPRN, MRPS10, CCZ1, DSN1, CSE1L, LAMA2, NHP2, CISH, UGT1A5, AMZ1, TEX44, HSD17B14, ADAMTS16, LTBP3, DAAM1, MYO7A, ENPP6, HVCN1, CIRBP, ZNF706, FNDC1, OGFOD1, UCP2,
IFNAR1, PTBP1, S100A16, DCLK2, SNX10, SIGLEC16, LGMN, GAL, CCL1, HIRA, GSX1, KDM2B, PWP1, SLC38A8, TMEM74, SLC2A10, RILPL2, KCNA2, SLC35F3, CNTROB, NPAS4, LILRB2, RBM38, KRTAP5-10, PDP2,
ALG1L2, CYFIP2, CDT1, MCAM, CEBPE, CBARP, TMEM178B, FOXS1, RIN3, HRH2, TESC, SRGN, FAF1, BLNK, DNASE1L3, MMEL1, PLXNA1, CRTC1, PKD1L1, IDH3A, NFATC2, PPP1R37, ATXN7L1, DTX1, CPN1,
RPS10, CHD7, RIBC2, UBE2J1, CREBBP, IGFBP4, CLEC2D, FOXC1, P2RY6, GCH1, FSTL3, RUFY4, PLD6, SLC4A8, CCZ1B, NME8, MAPK11, RPS17, KLC1, SLMAP, TFEB, DPEP3, BAIAP2, LILRA1, NPTX2,
C1QL3, RBM28, ARL4C, SPIC, GINS3, ABHD15, STK10, PRDM11, CCDC59, IL9, MIR3154, CNDP2, IER2, SLC35E2A, WDR18, VAV2, EQTN, BTBD19, LRRC37A2, TEX26, CD300LD, SCT, CCNY, SLC15A5, USP17L12,
PGLS, CHID1, SLC43A3, NEK2, MCPH1, PKD2, SYNE3, DNM1L, ZFHX3, FAIM2, SERINC2, EFCAB10, PPARD, TBX1, USP17L26, RASSF5, SH3TC1, LMNB2, SLC14A1, CXCR4, YKT6, WDR26, HPD, FBXW10, MFSD12,
SPHK1, IQCE, NECTIN2, IQSEC3, AP1M1, SRPK1, SCARB2, STARD5, SLC9A8, ENDOU, SH2B3, GRHPR, QKI, DHFR2, TNNI2, IL17A, MAP7D1, AKR1B15, OR4F4, NTN1, PPP6R1, BHLHE23, FA2H, EPHA2, SMPD3,
TM4SF20, SLC15A4, SIGLEC24P, DPH3P1, TEX22, AKR1B10, CCDC57, NUP98, NOTCH4, DDN, GGT1, RXFP4, PC, WNT8A, GRAMD4, RASA4, GZMB, LRRN4, ADA, EXOC2, B4GALT5, CAMKV, ZC3H18, PLXNB2, LBH,
BAZ2A, TPST2, TSHR, ARHGAP22, JPH3, RNF7, RAP1GAP2, STEAP1, OTOA, MYOCD, KCNJ18, CCDC88B, TMEM160, AZIN2, NSMF, SRC, CR1, GPR55, MYBPH, CREG1, ZMIZ1, PMAIP1, USP17L15, RUMY3, SIK1,
KRT8, SLC2A9, RAB15, PANK4, SYK, TPD52L2, CT45A9, FERMT1, SENP2, PTPN4, PWWP2B, FGF17, VASP, PRR7, NTRK1, STRN, AMBP, FER1L6, CCDC40, DGAT2, SUN1, DUSP4, FBRSL1, ABI1, FTH1,
VN1R5, GNB1L, USP17L21, TIGIT, DEDD2, ACOT7, SNRPE, RNF19B, GRK6, ADAM19, WNT4, ATP2A3, TNFRSF10D, PIGG, SNX9, STAG3, MMP17, KIAA1614, BRF1, HIVEP3, MRNIP, MAP2K3, EMC6, CYTH4, GFRA4,
FOXD4L5, GNAI2, CLMN, FRG2, HELZ, PRF1, CHMP4B, STAT5A, UBE2T, BCL7A, SLC16A7, GZMH, CTRB1, GUK1, POLR3D, LAT2, TUBA8, FOXN2, FIGNL2, NCKAP5L, CRYBB1, AKNA, ITGA8, KLC2, CBX7,
GOLPH3, VPS37C, CBFA2T2, E2F2, MSANTD1, HCN2, DEGS2, USP17L22, SIPA1L3, PPIL3, PACRG, ANKRD2, NID1, LOXL4, PTCRA, KANK1, ZNF385C, GPR137B, WNT9A, SMIM3, NR5A2, GRAMD1B, USP17L30, DENND4B, GZMM,
CT45A6, GGT3P, MXD4, TUFT1, CHST8, SORD, URB2, CX3CR1, FGF22, GPHN, HRNR, MOB3C, CR2, ROR2, DOCK9, FOXD4L4, REPIN1, TMEM250, PPP1R16B, PSMD7, BSDC1, CARD11, SLC47A1, KCNK7, GUCA1B,
ANKLE2, KNOP1, STOML1, AP1M2, SFMBT2, KIF13B, AKT1, CLIC4, PLP2, AMIGO3, TCF3, MC3R, TRAF4, GRIN2C, KRT80, FRG2B, TIMP2, IFITM10, TREH, GRHL2, LRRC74A, VPREB1, CFAP144, PCMTD1, MIR671,
SLC20A1, PLIN3, AHRR, LYST, PPCDC, KSR2, PALD1, USP17L28, IKZF1, S100A6, CHAC1, SCN5A, CDH1, KDM8, HELZ2, SPN, CTCF, GNA13, DOT1L, PITPNM2, UTF1, SLC22A23, ICAM2, FES, RIC1,
KLHL26, EVL, DDX46, PLXND1, GRAP, TBC1D13, ODC1, MIR339, POC1A, TAS2R16, MTMR12, TNFRSF10A, N4BP3, SNX29, NLRP7, OGDH, CR1L, SH2D7, ACSL3, DAP, CLASRP, FGFR4, RGSL1, SMAD7, FMNL1,
ALG1, DMRTA1, TOGARAM2, DHFR, HACD4, KIZ, EPC2, CUX2, DISP2, PARD6G, SUMO3, GAS6, RASGRP2, ZFYVE26, PIK3R5, DYRK1A, SUN2, NUBP1, COX4I1, CEL, ZC3H15, MIR346, MBTPS1, OR2T1, DUSP5,
AGAP1, COX7B2, GPR35, TPCN1, MAVS, SYNM, NDUFAF3, MRPL23, TEX46, TMPPE, SLC19A2, INPP4A, ZNF878, PPIL2, SOCS3, NCF1B, NPY, COA5, RRP7A, DLGAP2, MCM6, SH3BP5, DHRS7B, IL1R2, ANTXRL,
LIPC, ST6GALNAC4, CD14, LIX1L, TDO2, MET, CT45A5, TIMM13, FOXP4, CDCA7L, DRC10, PLA2G15, SYT4, LIME1, ACER2, COL26A1, ADCK2, CTRB2, MFAP4, ZBTB41, TET3, GYPB, DERL3, MFN2, NUDT7,
FGR, CLEC4C, SECISBP2L, GPR153, XIRP1, RFC2, PLXNC1, KRABD3, CELF2, TRIM50, TRABD, DAD1, VCL, MUC20, TMEM120A, ARL3, BIN1, PRG2, DDX27, NFATC1, SNTA1, MCCC1, ADTRP, EEF2K, EHD1,
NPHP4, IL21R, TMEM184B, KIAA2013, MCAT, CHADL, PUS1, FAM178B, SIVA1, SELENOT, LGR6, LRP5, IGSF23, POLG, KCNJ12, UVSSA, IL4R, RPF2, CSF2RB, GPR132, PIP4K2A, RCSD1, ABTB2, ZMAT5, ULK1,
TMEM170A, ZNF592, FCHSD2, FRG2C, SIGLECL1, NEDD9, SPEG, NGRN, ARL5C, EXT1, MMP21, IER5, NLRP2, SHD, TSPYL2, USP17L13, CPLX1, COMMD6, ABHD16B, PACSIN2, AQP7P3, KRTAP5-2, LRRC37B, OLIG3, ARHGAP27,
RGS3, TNFRSF13B, SLIT1, RNF24, CDH17, TRAM1L1, CEP295NL, CLNK, PTPN7, PRMT7, ATP2B2, SYNGR2, NUMBL, OR4F21, USP17L17, AGXT, PSAP, LY6G6E, ATP10A, ABCC6, MARK2, ADORA3, KBTBD13, DNAJC5B, ALPK2,
GOT1, SYT2, EDN2, RNF149, PODXL, COX8A, PAGR1, ZMYND8, ANKRD33B, KLHL14, COL15A1, ISG20, PPP2CA, INPPL1, MME, LINGO3, LYL1, INPP5A, CDC42SE2, KRI1, MUC17, MROH6, LAPTM5, PRM1, TCP11,
ICOS, STAB2, PKHD1L1, MNS1, NRXN2, CLDN4, SPAG8, ADI1, ETV5, OCIAD1, MRM2, SYNPO, NFATC3, RSPH1, SELENOS, SWI5, CHIT1, ZBTB18, SERPINB9, LMX1A, NR4A1, TGFB1, NOS3, TAF8, CT45A1,
CST9L, MAP10, KLK1, LILRA2, SNX29P2, CST7, RORC, GALNT2, PTGER4, KCNAB3, POU6F2, PPIL1, OR4F3, FAM3B, SIGLEC1, PIK3CG, MYO1B, INSM1, FAM53B, USP17L20, GLO1, SNAP47, DDOST, ASPRV1, UCK1,
SIRPA, MS4A10, CCDC162P, RAB42, USP17L1, SERPINE1, CST9LP1, AURKAIP1, NOL10, KIF14, EPB41L1, UTRN, INSM2, THSD4, ARID3A, KLHL33, CBFA2T3, CNPY3, CD82, WASH3P, DAPK2, KLHL24, HDAC7, LRRC14B, MIR26A2,
LRFN4, NDUFS6, PYGM, CYTH1, S100A2, CRNN, BTG2, ATXN1L, KAZALD1, TOX2, CD300LB, FBXW12, SLC26A11, CSF1R, PHF19, ADGRG5, GPX4, GRM4, CDC42BPG, PRPF40A, MCOLN3, CLEC18A, OSBPL3, MAP6, VOPP1,
IL10RA, COPRS, CCDC9, BECN2, PRKACA, PABPN1L, MMP15, PPP2R5C, PARM1, PLB1, CTSB, SMTNL1, PDPK2P, HCFC1R1, XPO1, ATP6V1C1, CALY, NR2E3, TSPAN32, SKOR1, GPR142, FAM167B, CYP17A1, ADRA1B, TBC1D4,
RHOT1, EEF1A2, BRD1, CDK13, SIX2, FAM131C, SP7, CCL22, NES, TTC24, NKX6-2, ZDHHC11, RHOF, CACNG2, TPPP, SLC6A3, CLDN34, TBC1D24, KIF5C, RFT1, CNTN4, MPC1, NRCAM, PRKCB, KDM1B,
PMEPA1, CA11, TP53I11, DPYSL4, GLIPR1, DNAJC12, APRT, BCL2L14, KDM4B, SPSB1, PRMT2, SLC32A1, AHCY, SLC35E2B, KRTAP5-7, CT45A3, LY9, MXD3, PI4KA, PDXDC2P, PTH1R, RUMY4, CD47, ITM2C, WASH2P,
NFATC2IP, NCF1, ADRB1, TPGS1, TMEM86A, ZBTB2, TMEM8B, LY86, GRAP2, MIEF2, CRYAA, BLK, MUC6, RPGRIP1, SBF1, MPEG1, MSRB1, OBP2A, EXOC3L4, IFNAR2, OSGIN1, TAF2, SLC44A3, CCDC183, MRPL35,
FLNC, BMP2, TM6SF1, ERH, RNF126, PTP4A3, AK2, TREML2, POMT1, PARK7, PROX2, USP17L10, BCL3, VDR, USP17L29, DIS3L2, ZNF496, TRAPPC9, UGT1A4, GPNMB, GLCCI1, TNFAIP1, RERE, NPC1, RASSF9,
IGLL5, ADAD2, LASP1, OSBPL10, RPL31, ACSF3, ACSS2, GPR37L1, TAGLN2, ADAMTS9, ANAPC7, UGT1A3, ARMC9, TYROBP, USP17L8, PKN3, SLAMF1, HPCAL1, ADAM11, TRIM72, CNIH2, DPP6, NDUFB10, PCDHGC5, NR5A1,
VASH2, HMGA1, RAC2, ZDHHC18, TPCN2, RASD1, IL15RA, LARGE2, USP17L5, FAM110A, ARRDC5, CST9, MED11, SPRED2, ADRA2B, SERPIND1, TIPE1, KCNIP1, RAP2B, TNFRSF10B, MIR215, USP17L3, SHC3, ABCA1, PDPK1,
KATNB1, ODF1, ZNF707, BUB1B-PAK6, ZMYM2, MIR23A, FOXO6, PPP1R15A, NEURL2, USP17L11, CCDC191, ASAH2, NADK, USP17L27, NFIC, CT45A7, MCFD2, DLL4, SULF2, PTPN11, CBX4, PALM, OR4F5, SLC35C1, TRMT61A,
CDYL, UBALD2, SYCE1L, EDC4, DBNL, ABCG1, LDLRAD2, TRAK1, EPS15L1, FADD, MOXD1, USP17L24, VN1R17P, PAX5, ATP13A2, PCSK6, SH3GLB2, RASA3, GPRC5A, GYPA, HTRA4, NUDT22, TRPM8, LAMA5, TMPRSS13,
CROCC, KLF13, GOLT1A, CFAP144P1, AQP7, DGKD, WNT7B, MRPL34, PLEKHG3, CDC42BPB, SACK1G, TTC39A, PTPRS, FMNL3, SLC38A1, CCT8L2, ELL, CCDC88C, PIEZO1, WBP1L, P2RX7, SLC7A6, KDM6B, CAPZB, RUMY1,
MFSD6L, SYT5, NOC4L, GSE1, INSRR, CD33, EVA1B, NWD2, SIGLEC10, FURIN, IL17C, KCNN3, SPRY2, TAS2R1, BTC, CSGALNACT1, ELF4, MCM3AP, HYAL2, GNAZ, RALB, RAB11FIP1, WHRN, CIDEB, CLRN3,
FBLN7, SH3BP2, STX2, NANOS1, VWCE, GRB14, PDGFB, ELK3, FBXW10B, ORAI2, RNF121, MGMT, RHOD, RIPOR2, CD320, ADAM6, ALOX15, CFAP126, BCAT2, OBP2B, CT45A2, CPQ, PDE3A, FEZ2, RNF44,
TSPAN17, ANXA11, MNDA, USP17L25, RPA1, LRGUK, BTBD2, EMC10, HS6ST1, STAT3, LZTS1, TMEM210, AQP7B, SLC48A1, EYA2, FOXD4, MUC2, R3HDM4, WASH4P, ZNF22, SFRP5, MUC1, SLC6A19, NPPB, URAHP,
ARFGAP3, TOM1, CT45A8, AMPD3, MIR146A, USP17L2, ZBTB48, MRPS23, ERCC1, USP17L6P, LILRA4, CDKN1A, PLA2G5, RUMY2, KHK, BBS5, SERPINF1, DAG1, ALDH3B2, RNF122, ARAP1, WLS, MRPS18A, NDE1, USP17L4,
IRF2, FCGR2A, SSTR2, RPL19, TMEM63A, USP17L7, SLC22A8, PLCG2, CALD1, TNFSF9, SCN9A, HSH2D, SEMA5A, PYHIN1, MDGA1, CARS2, RELT, PLTP, RAB20, KLHL6, SLC39A3, CDPF1, UNC93B1, FANCE, MAPKAPK2,
SMIM12, ATP8B2, KAT6B, GPR17, ADAP1, TRIT1, IGFBP3, KLF16, MMP23B, NKD2, ZFP41, NBEAL1, RBM5, MGLL, SLC5A8, LFNG, MFSD2A, KIAA0930, ST3GAL2, GAS7, EPS8L2, ANXA9, PRAM1, TXNDC5, DEF8,
LRRC37A, RHBDF2, CREG2, RELN, SPIB, TNFRSF10C, ABHD10, MDFIC, FGD3, PLD4, CLEC3B, MESP1, DNAJB12, RXRG, MAP1A, ABI2, SUSD3, FKBP2, NECTIN1, JAG2, MTMR1, HUS1, BORCS8-MEF2B, LILRA6, TRRAP,
OR4F16, TNFRSF1A, TMEM182, LAIR1, HEBP2, ST8SIA5, USP17L19, MEF2D, PEX26, HSPA9, PYGB, OR2W3, SLC43A2, CLTB, SLCO4A1, SEC61A2, TCFL5, MDM2, CLDN9, JUND, CARD9, TAF1C, RPS6KA1, ACTR5, CRB2,
MPRIP, NOTUM, MFNG, AP1S3, PFDN1, CHMP4BP1, INSIG1, AP1B1, GNA11, PRKCD, PPFIA4, ITGA4, LILRA3, ELF3, GRB2, ARTN, AEBP1, SUB1, SBNO2, KCTD5, ZFAT, TMEM243, NCAPG2, GTSF1L, ATIC,
MEX3C, SLC30A10, MYO15B, SLC27A3, PLEKHD1, GFI1, SCYL3, IQSEC1, TBL1XR1, WEE1, POLL, CLEC18C, LIF, CD28, GADD45B, RNF166, PANK3, PDXDC1, ZNF750, FOXD4L6, WNT10A, SDCBP2, TUBB, WASF2, CLIC5,
OCA2, LDAH, TEF, TRIM56, LYG2, IPO5, CST3, TRIM8, MEF2B, SLC12A7, ADPRHL1, ZDHHC7, MBP, LEFTY2, CMTM3, ARFGEF2, WASHC1, ST8SIA6, KLHDC4, BNIP3, MOB3A, TFAP2D, FASN, EXOC6, NORAD,
CNOT6, APLNR, SFSWAP, SEMA4D, SIGLEC11, GGA2, PTRH1, PDE4DIP, RASA4B, CD40, DFFB, GCNT1, NCF1C, PTGIR, SECISBP2, NOS1AP, HMGB1, ELFN2, SLC39A9, MIR138-1, SREBF1, PLEC, REXO1, ZNRF2, STMN3,
BICD1, CYBA, FAM167A, MAL2, AIRN, SLFN5, AANAT, CORO1C, LILRB1, GGTLC2, IRF5, ZNF296, OR4F29, ATP8B1, SCGB1A1, MARCO, STX11, SNN, ARID3B, EFNA2, SLC39A14, PTGIS, GGT2P, INTS1, COTL1,
GRAPL, SERPINB7, NEK6, ALDH3B1, KLF6, AMN, ZBTB7B, XYLT1, LILRB5, GTF2IRD1, LRRC25, SH3BP4, SEC61B, TNFRSF18, NAMPT, TBC1D14, IL6, SYNE2, SLCO2B1, ARRDC2, BCR, SLITRK5, NCOR2, TBC1D10C, CLEC18B,
LRRC37A3, TLR9, FBXO21, GINS2, A4GALT, CA5A, GNA15, FAM20B, LAIR2, LIMD1, NDUFAF8, SELENON, ANKRD13D, BSPRY, UPK3A, CD37, KCNQ1OT1, CD44, FAM184A, SLC12A3, GSDMC, FUT7, QTGAL, RIN2, TBL2,
RRP7BP, TACR2, CMKLR1, CLDN23, MAK, SH3KBP1, ETV6, SH3BGRL3, SNAI3, CUL1, VPS4B, LRRC27, KCTD12, ADORA2A, KCNMB1, DENND3, TNFAIP8, WDR81, TNIP1, CELA1, GGTLC3, USP17L18, BBS10, SLC47A2, ZNF880,
RGS7, PARP2, OAS2, FOXD4L3, SEMA4B, CT45A10, IRF1, TUBB4A, INF2, PITPNA, DPH3, RGS14, SLC6A6, ALKBH5, OR4F17, CDC25A, PSMD14, PHC3, STEAP1B, CEP68, SEMA5B, RASSF2, KRT5, PHYKPL, RABL6,
TMED10, IRF4, SLC38A12, MAP1LC3A, HNRNPUL1, CPT1A, GYPE, TIMM21, WASH6P, PAK6, FNDC9, COMP, MTIF3, SHB, CUEDC1, ARK2C, PSTPIP1, DAB2IP, POU2F2, ATG101, GPR183, BICD2, SIGLEC6, SLC9A1, CMIP,
ETV3, JAZF1, TCF23, BARHL1, TEX2, RRBP1, C2CD4C, ISYNA1, PIK3AP1, IL7R, MYB, CSPG4, CCT8L1P, SERINC1, MRPL14, DGKZ, ZXDC, ITGB5, NFATC4, HINT3, PTPRCAP, TSPAN11, GP5, LPCAT1

Gene list: Mizosample
